Experiment (factor, PMID, method, cell type, species): SOX2 16153702 CHIPCHIP HESC HUMAN
Species: Homo sapiens
Database: ChEA3, literature ChIP-seq library
Content: genes bound by the factor in one published ChIP-seq study

Putative targets (1130):
XK, C1QA, DUSP6, ZBED3, ARF3, EIF4G2, IFIH1, FZD3, AKT1S1, HOXA1, AVEN, NRL, ELMOD1, MRO, NR4A3, CDH2, CLP1, KDR, PAX6, TBC1D17, IRX2-DT, MOSPD3, BTG1, HOXC4, DNAJC22,
FGF20, SLC24A3, INHBA, ST3GAL2, FOXB1, PLPP5, NAXD, ACOX1, ASB18, HEXIM1, BMP2, GBF1, NDUFB8, DNAJC16, PPP2R5C, TXNDC12, TNRC6A, H3C12, SPCS2, CDKAL1, MRPS11, ALDH16A1, SGTA, TJP3, PRDX1,
HNRNPC, SNRPD3, DPPA2, MYF5, KRT12, TIMM8B, RDH10, ING4, ZNF222, FOXO1, CHRNB3, NUFIP2, OSR2, BDH2, ARF4, RANBP10, FGFR2, NFIX, HNRNPL, BCL9, MAPRE2, TUBG1, ZDHHC14, APEX1, PEX5L,
H2BC17, TSKS, EXOSC9, TTC12, ZNF566, MORF4L1, IZUMO1, TIAL1, MED25, MAGED2, CDH3, USP25, B3GALT4, ZNF225, TRPM3, TLE3, ACIN1, H4C6, ALDH7A1, PRNP, SLC7A5P2, ELP6, NMU, KANK1, UBE2C,
GET3, MOBP, LY96, ISL1, AP3B1, FANCC, LENG9, FIP1L1, CXCL5, PSMB1, ILF3, PRKRIP1, CENPL, DGAT2L6, CHN2, HSCB, PDZK1IP1, RIF1, GFOD3P, MYNN, DARS2, CDK17, PROX1, CDH6, PPP2R3A,
SLC15A2, MAT2B, FGF2, CCND1, GRK6, PIGN, ABCB10, GRK3, RAB4B, CHRM5, HLTF, MKKS, CAVIN3, H3C7, NEBL, EN1, SLC3A2, ATOH1, TIMP4, PLPP1, RELCH, OR2B3, LINC03042, RSRC2, HAS2,
SNX1, FMO4, CYP1A1, PTN, FAM180A, USO1, PTGR3, KCNH8, APOBEC3D, RAB3GAP2, FZD2, RAB30, SKA2, BDH1, H4C5, OXA1L, WBP11, SGMS1, TSNAXIP1, MTSS1, RTN2, GPC6, CBLIF, OIP5, FARSA,
CRIPTO, FGF19, EIF3F, NR2E1, FAM76B, SOCS3, BMX, SLC2A12, KCNJ6, PTPN3, KLF3-AS1, MYL11, GRAP2, BUB1B, SLC24A2, NKTR, HECTD2, PPP1R14D, H3C14, ZNF180, DPP9, CA4, OR3A2, DHRS3, KATNAL2,
CDYL, UBQLN4, RAD54B, DPYSL2, MRPL43, ONECUT1, PTCD2, SIX3, FUZ, PCF11, FBXO40, LHX8, COL12A1, COMMD3, DLL1, H4C4, ADAMTS16, LARGE1, DLX4, TOP2A, ZNF569, GSC, TEAD2, JARID2, SOX2,
KCNN3, PPP2R1B, MUS81, TRIML2, NUP160, KNTC1, ACTMAP, MSC, PNMA1, CSRNP2, PDZRN4, BLID, ZNF408, NFE2, HNRNPUL1, TBP, OLIG3, FAM13C, KIAA1549L, NME7, AJUBA, SLC7A5P1, TALDO1, NIT1, KCNQ1DN,
GDAP1, FGFR1, PRPSAP1, LSM3, POU3F4, ESX1, UBP1, HHAT, ARMC6, NANOG, PRICKLE3, FLI1, TCF7L2, SNAPC1, STARD10, SERPINA1, FKBP14, NSUN3, SLC16A6, KIAA1143, NCDN, SRSF4, DTNA, SPAG9, GEMIN7,
IL2RG, ZCRB1, LEFTY2, RRAGD, ROR1, ENPP2, AUH, GALNS, FBXL14, IRX2, APP, H1-5, IK, DPP3, KCNMB4, SCN3A, LRAT, H2AC14, TRIT1, LRRC2, ZNF428, WWTR1, ADAR, THOP1, HOXB1,
CDK6, FERD3L, SUFU, HMCN1, OR5AR1, ANKHD1, PAX2, SLITRK5, WDFY2, FBXO16, OR3A4P, ARHGEF17, ZNF613, PIN4, PPP1R15A, OLFML2A, SDE2, ZC4H2, SMARCAD1, ZCCHC14, ATF4, L1TD1, RAB15, PRKAR1A, FZD7,
GSPT2, SNRPN, CASP9, GK2, APOBR, H2AX, CSMD3, SP2, POU5F1, SLC17A6, EPM2AIP1, ANKRD1, TMSB10, ZFHX3, SMIM3, BHLHE22, H2BC7, PCDH8, KIF2C, FEZ1, ARL6, KRTAP13-3, H2BC9, EOMES, GRM4,
PEX13, TBL1XR1, MED17, COMMD7, NSD3, MRPS23, H4C9, ETHE1, RASL11B, TRIM16, IGF2BP1, STAT3, ARL4D, JADE1, STRA6, DNAJC17, GPRC6A, MAGEB3, CALR, GAD2, SF3B5, ZNF668, PRR11, RAB25, SASH1,
IQSEC2, MAB21L1, AP2A1, RASGRF2, ZNF416, GNPTAB, RFX4, FOXA2, AQP2, TLE2, CTH, USP37, VPS50, EEF2, RSF1, RNF43, FTL, CDC42BPA, H2BC8, VCAN, ORC6, TNC, RPL36A, ITPRIP, SPRED1,
OGA, B4GALT6, LRRTM3, PTCH1, PCDH12, HBG1, SPIC, BLZF1, LINC01101, PUS10, GAD1, NIP7, LETM2, HOPX, SRSF7, OAZ2, MDC1, AGPAT4, IER5L, MMP10, FRAT2, IL12A, FOXN3, SDHD, PCDH17,
ZNF547, YAF2, LIM2, TCAF1, ZSCAN9, RAB5A, PSEN2, PDCL, ZNF677, SAP30, ZNF296, SORT1, PIH1D1, ATAD2, ELAVL2, BRINP3, MEGF8, H2AC8, HSPA13, MMP16, IGF2BP3, NEMF, ACTR1A, MED12, FBXL19,
LRFN3, SCAF1, NECTIN1, PTHLH, RTBDN, PREX2, CD82, CCDC140, PPP1R10, CACNA1A, ERRFI1, PDF, ADRA1A, SOX5, SLC10A2, ICMT-DT, EGLN3, SENP2, ZNF646, H2BC3, CD99L2, CIROZ, BMI1, RASA1, ZIC1,
NOTCH1, NDUFA11, ZIC3, HOXB3, DUSP12, CPT1A, ALCAM, NPR1, PRIMPOL, TRIM5, SFRP1, KLF5, XPC, CNOT9, CDK1, LSG1, VPS52, NR6A1, STAP2, HSP90AB1, SAT1, NPY2R, KCNJ1, DMRT1, TAF12,
AK3, CBX3, LOXL2, RRS1, XCL1, LYSMD1, REST, RGSL1, TRIM24, MPP4, RBPMS, LMO3, H3C3, SEMA6A, SIX2, H2BC21, SLC9A2, CCDC93, OLFML3, GGA1, ST6GAL2, AASDH, TMEM160, DPAGT1, CAPRIN1,
H1-3, DCAF11, POU2F1, TUBB, FRS2, MNX1, JUP, RPL9, PRPF38A, LRP2, GOLGA6A, SPMIP9, IDH3G, H4C1, FICD, RAD23A, MRPS31, GNAI1, ETV5, RNF31, H2AJ, ASIC4, KIF20B, KIAA0586, RRN3,
HOXD13, ABHD16A, KIFBP, LBP, MORF4L2, OR51I2, MAP3K11, HAND2, H3-3B, NELL1, CTF2P, ZNF335, BMP7, USP44, UBE2W, C4BPA, CCL2, PPP2R1A, ID1, EXOC5, SH3GL3, DDA1, NKX2-1, GSK3A, AMOTL1,
H2AC18, ARHGAP11A, FAM124A, RHD, LAMTOR2, SYNPR, CACNA2D1, LIN28B, MIR22HG, H1-1, FOXP1, OTP, ZSCAN2, FBXW11, DPYSL3, SPAG6, TIPIN, H4C14, C12orf60, NOL4, PHF8, ZNF227, GRIN3A, OGT, ORC1,
STXBP2, TAF15, ABCB7, ABCA5, WDR81, YJU2, PIK3R3, GRHL2, FOXL2, AKIRIN1, C2CD2L, ACTRT1, LASP1, ZNF224, PPP1R2, NFE2L3, GSK3B, TNFAIP6, THBS2, BMPR2, ZNF331, RBIS, TDRP, MTM1, SLC39A1,
PLEKHA3, PLEK, DIAPH3, BAMBI, CDC45, NKIRAS1, ANO8, HMBOX1, PRCC, SFRP2, MAST1, EXOSC5, NAA38, TMEM108, SEMA3A, DKK1, ACOT8, WDR49, APOBEC3G, GNA13, H2BC26, CBX8, PCYT1B, PITX3, VPS35,
ZGRF1, TYW1B, NUCKS1, ZIC4, UIMC1, H3C6, CHRNE, SP4, GBX2, HELLS, SPATA16, CNOT8, H2AC17, GLI3, HBP1, PLIN2, DVL2, IGFBP2, RPS26, SC5D, PCSK5, MTF2, CIAO2A, ADGRL1, RORB,
TGIF2, UGT8, CER1, DDX39A, INO80D, H2AC20, DHX38, GTPBP3, SSTR1, TTF2, H2BC14, RXRG, COL21A1, FAAP24, PUM1, TRIR, CRIM1, UBE2D3, TTI2, TCF20, VASP, RNF14, IWS1, HEXIM2, CETN3,
SESN3, TMEM100, H2AC13, INHA, YPEL4, TBC1D10B, ARID1B, ATF6, TIA1, EPHA4, FZD1, ARID4B, MEX3C, CCN1, H3C11, PITX2, HSD17B12, CLN3, GALNT8, RBM39, BRIP1, LYPD1, ZNF300, WHRN, SNAPC3,
PSMC2, NOL6, AJAP1, HDAC2, SLC30A1, LAMA4, RGS10, ANP32B, RRAS, DHDDS, CBX5, KCNN2, ACO2, PRSS8, NUDT4, IFI16, CA8, NFIA, RBM23, CCN2, GRAMD2B, HESX1, NFYA, PRDM14, HHEX,
SLC60A2, THEM4, ILF2, ZNF217, CFAP20, LARP7, RPLP1, SKIL, DCAKD, MAN2C1, RPL15, MRPL15, NCBP1, RPL7, PIPOX, BMAL2, CYP27C1, CEP41, SALL1, CREG2, TXNL4B, BARHL2, COPS7A, RGS4, SUSD6,
RNF144A, CACHD1, FKBP7, CAPZA2, HIKESHI, TMEM109, TERB1, ARRDC3, ATP6V1G1, UQCR10, RPS18, TESK2, EPHA1, E2F3, HNRNPA2B1, CSNK1E, ACSBG1, PHF5A, UFM1, SENP8, ATP5PB, TSLIG3A, ZNF664, TPM3, NAALAD2,
PER2, EGR3, PLEKHA4, FANCF, PPP1R12B, VWA5A, TSC22D1, MCTS1, BMP5, INSM1, CEP89, RDH11, PSMG2, CLIC4, HEPH, ZNF570, GGPS1, C1orf54, PDX1, OFCC1, RBM22, ODF2L, TNFAIP2, NCOA1, LHX5,
TLE1, KIF11, SAV1, MAP3K12, KCNMB2, ABHD8, ABLIM1, NUSAP1, H3C10, PWP1, SRRM4, POLDIP3, RAB17, COPB1, WDR36, SLC25A18, OLFM2, OSBPL1A, ABTB2, FUS, LSM4, UBR1, MGAT3, CYB5D1, LHX2,
GALNT3, CABLES1, TRPC4AP, CDK12, PDPN, KAT6A, TCF3, ADAM28, ZNF281, TSHZ1, SLC38A2, KLF17, TMEM123, SSBP3, LONRF3, H2AC16, TAL1, ARHGAP1, H3C4, ANP32A, ZC3HAV1L, DNM2, SCNM1, LBX1, ZNF770,
MEIOB, H2BC13, ZNF286A, RNASE6, GCNT2, HBG2, CCDC27, ZNF701, TMC1, KLHL5, HOXB13, EXPH5, SERPINB4, CBY1, H4C13, NPAS3, VASH2, NAGLU, DHFR2, NEDD4L, GNG10, GADD45G, OTX1, DDX21, ZFP36L1,
HPSE2, BCAT1, LEFTY1, JPT1, BTF3L4, PPM1B, TIMM9, NKX2-2, AK9, PLEKHA8, DLX1, MEIS1, RASIP1, TFAP2C, UBE2T, RTP4, SNRPA, ADD3, SSR4, H2AC21, PRAC1, UBC, H4C3, TARBP2, SGK3,
COA7, SCG3, CALM2, RNF24, CSAD, ARFGEF1, FOXD3, LGI1, H3C1, KCNH5, NKX2-3, SKIDA1, KDM3A, HSP90B1, ZFYVE19, KIF15, DSCC1, VAT1, SLCO5A1, DAZL, SSX3, CDX4, ENSA, ABHD11, VIM,
PIP5K1C, AGO2, PLEKHG3, PAK1, FGF1, LRRN1, KRTAP13-4, FBXO11, PGM2L1, CDH9, ZNF140, FTLP3, PHAX, TRA2A, PARG, PGAP3, KPNA3, CDC14B, RPRM, RIPK1, GJA1, UBOX5, USP49, LZTS2, ZCCHC3,
CCDC92, CASP10, SULF1, TRIM22, RPS3A, ALPL, MRPS18B, NEDD9, CDC7, DLX5, TRMT9B, FMC1, SCNN1A, CFL1, WDR77, CA2, NDUFA2, SMAD3, PTPN2, PHF23, ZNF175, NDUFB5, SLC7A5, PDE10A, KLHL41,
H4C7, H2BC11, SHC3, ZSWIM3, POM121, DACH1, C5AR1, MPND, HDAC9, HMOX1, PTF1A, LHPP, DPH6, SDCCAG8, CDK16, LIAS, ZEB2, POLE3, SLC7A11, ATF3, ZNF184, SFPQ, CA14, RBBP9, RBAK,
DDX17, MSL3, UFD1, POLR3E, SFXN1, RESF1, CYB5R2, NEUROG1, RAX, H4C16, CHRNA1, ABCF2, ADAMTS19, LINGO1, DPPA4, VN1R2, RCOR3, ZIC2, FEZF2, ZIC5, BCLAF1, FZD10, FXYD5, PPP1R11, TRAM1L1,
STEAP2, RGCC, H2AC25, ACTRT3, ITIH6, PPM1N, BCKDHA, FAM111A, RFX1, MLH1, HNRNPA1, MLLT10, MRPS27, G3BP1, CPS1, UBR5, OSGEP, DDX5, USP7, XAB2, CLEC1B, MINDY2, CEP131, HMG20A, PCBP1,
ICMT, DIDO1, BTK, TBX5, NR4A2, FEM1A, SLC9A9, KIF13A, MRPL47, EI24, DKKL1, HAND1, ADAMTSL1, RPS29, SUGP2, ERBB2, GRID2, ME3, SLC44A1, GCM2, RPL30, MYO9A, LHFPL1, LTBR, UBALD2,
H2BC6, ZNF575, HNRNPK, NBR1, ZNF548, BUB3, NEUROG2, SCAF4, CREB3L4, TXNRD1, APH1A, PYGM, UGT2B10, KLHL13, CDK14, SET, CCDC146, TIMM23, KITLG, AAMDC, CBX2, PRPF19, H2AC12, ARSD, ARIH1,
FOXJ2, STC1, ZNF321P, HIF1AN, POLR3G
